# T follicular helper(Tfh) cell, Lymph, NorFollicular lymphoma tumormal

Organism: Homo sapiens
Source: CellMarker 2.0
Tissue: Lymph
Condition: NorFollicular lymphoma tumormal

Marker genes (3):
- CD3: experiment (PMID 31028278)
- CD4 (CD4 molecule): experiment (PMID 31028278)
- CXCR5 (C-X-C motif chemokine receptor 5): experiment (PMID 31028278)

Cell Ontology: CL:0002038
Papers: CXCR5 + CD8 + T cells are a distinct functional subset with an antitumor activity. Leukemia 2019 (PMID 31028278)
